Organism: Homo sapiens
Source: Harmonizome dataset MiRTarBase microRNA Targets
Set type: microRNA
Association: target gene-microRNA associations from low-throughput or high-throughput microRNA targeting studies
Measurement: association by data aggregation

Genes (73):
ABHD17B, ANGEL2, ATP13A3, ATXN1, CBX1, CDK1, CHAF1A, CITED2, CMPK1, CSNK1D, CSTF1, CYRIB, DHX57, EFCAB14, EXOC5, FBXW7, FOXG1, GATAD2B, GFPT1, GPATCH8, HAUS3, HIPK1, HSPA13, ID4, IL6ST,
IPPK, KAT6B, KCTD20, KHSRP, KMT5B, LIMS1, MED13L, MIER3, MIMS1, MRPL19, MTF1, NAA15, NAA30, NCOA3, NDUFB5, NEDD4, NEO1, NR3C1, NRIP1, NUFIP2, PARP16, PDIK1L, PGAP1, PLEKHA1, PNN,
PPP2R5A, PRKAR2B, QTRT2, RBM12B, RDH11, REEP3, SBDS, SERTAD4, SESN3, SETD7, SGCB, SKI, SPATS2, TAF1D, TENT2, TERF2IP, TMEM123, TMEM259, TMX3, UBXN2A, USP6NL, VPS35, ZBTB18

Set: hsa-miR-590-3p
Link: http://mirtarbase.mbc.nctu.edu.tw/php/detail.php?mirtid=MIRT016158
